Phenotype: abnormal direction of heart looping
Species: Mus musculus
Database: Mouse Genome Informatics, Mammalian Phenotype annotations of single-gene genotypes
Description: deviation from the characteristic rightward direction of looping of the primitive heart tube; frequently seen in heterotaxy syndromes
Identifier: MP:0004252
Synonyms: abnormal direction of cardiac looping
Parent terms: is a abnormal heart looping

Genes whose perturbation gives this phenotype (40):
- 2700049A03Rik (RIKEN cDNA 2700049A03 gene): 2700049A03Rik<tm1.2Arte>/2700049A03Rik<tm1.2Arte> PMID:21750036
- Acvr2b (activin receptor IIB): Acvr2b<tm1Enl>/Acvr2b<tm1Enl> PMID:9242489
- Aktip (AKT interacting protein): Fts/Fts PMID:9376323
- C2cd3 (C2 calcium-dependent domain containing 3): C2cd3<hty>/C2cd3<hty> PMID:19004860
- Cep120 (centrosomal protein 120): Cep120<tm1.2Blnw>/Cep120<tm1.2Blnw> PMID:25251415
- Cep20 (centrosomal protein 20): Cep20<tm1.1(KOMP)Vlcg>/Cep20<tm1.1(KOMP)Vlcg> PMID:33686659
- Cfc1 (cryptic, EGF-CFC family member 1): Cfc1<tm1Mms>/Cfc1<tm1Mms> PMID:10521397
- Cited2 (Cbp/p300-interacting transactivator, with Glu/Asp-rich carboxy-terminal domain, 2): Cited2<tm1Jpmb>/Cited2<tm1Jpmb> PMID:15750185; Cited2<tm1Bha>/Cited2<tm1Bha> PMID:15475956
- Dand5 (DAN domain family member 5, BMP antagonist): Dand5<tm1Belo>/Dand5<tm1Belo> PMID:15466485
- Dll1 (delta like canonical Notch ligand 1): Dll1<tm1Gos>/Dll1<tm1Gos> PMID:12441287; Dll1<m594592Hubr>/Dll1<m594592Hubr> PMID:21559415
- Dnaaf2 (dynein, axonemal assembly factor 2): Dnaaf2<tm1.1(KOMP)Vlcg>/Dnaaf2<tm1.1(KOMP)Vlcg> PMID:31107948
- Dync2h1 (dynein cytoplasmic 2 heavy chain 1): Dync2h1<lln>/Dync2h1<lln> PMID:16061793; Dync2h1<Gt(RRM278)Byg>/Dync2h1<lln> PMID:16061793; Dync2h1<Gt(RRM278)Byg>/Dync2h1<Gt(RRM278)Byg> PMID:16061793; 1 more
- Dync2li1 (dynein cytoplasmic 2 light intermediate chain 1): Dync2li1<tm1Aar>/Dync2li1<tm1Aar> PMID:15371312
- Ift122 (intraflagellar transport 122): Ift122<sopb>/Ift122<sopb> PMID:21209331; Mbd4/Ift122<tm1Abc>/Mbd4/Ift122<tm1Abc> PMID:19000668
- Ift172 (intraflagellar transport 172): Ift172<wim>/Ift172<wim> PMID:14603322; Ift172<tm1Lmgd>/Ift172<tm1Lmgd> PMID:18930042
- Ift38 (intraflagellar transport 38): Cluap1<tm1.2Hmd>/Cluap1<tm1.2Hmd> PMID:23742838
- Ift46 (intraflagellar transport 46): Ift46<tm1Cnu>/Ift46<tm1Cnu> PMID:25722189
- Ift57 (intraflagellar transport 57): Ift57<tm1Dwni>/Ift57<tm1Dwni> PMID:17027958; Ift57<tm2Dwni>/Ift57<tm2Dwni> PMID:17027958
- Ift88 (intraflagellar transport 88): Ift88<tm1Rpw>/Ift88<tm1Rpw> PMID:10804177; Ift88<cbbs>/Ift88<tm1.1Bky> PMID:19036983
- Invs (inversin): Invs<inv>/Invs<inv> PMID:8480178
- Kif3a (kinesin family member 3A): Kif3a<tm1Gsn>/Kif3a<tm1Gsn> PMID:10220415; Kif3a<tm1Noh>/Kif3a<tm1Noh> PMID:10330409
- Kif3b (kinesin family member 3B): Kif3b<tm1Noh>/Kif3b<tm1Noh> PMID:9865700
- lra3b: lra3b/lra3b PMID:15755804
- Mbd4 (methyl-CpG binding domain protein 4): Mbd4/Ift122<tm1Abc>/Mbd4/Ift122<tm1Abc> PMID:19000668
- Megf8 (multiple EGF-like-domains 8): Megf8<hlb611>/Megf8<hlb611> PMID:19218456; Megf8<tm1.1Ddg>/Megf8<tm1.1Ddg> PMID:24052814; Megf8<Gt(G037A09)Wrst>/Megf8<Gt(G037A09)Wrst> PMID:24052814
- Mgat1 (mannoside acetylglucosaminyltransferase 1): Mgat1<tm1Jxm>/Mgat1<tm1Jxm> PMID:8187759
- Mks1 (MKS transition zone complex subunit 1): Mks1<krc>/Mks1<krc> PMID:19776033; Mks1<hlb614>/Mks1<hlb614> PMID:21045211
- Nodal (nodal growth differentiation factor): Nodal<tm1Mku>/Nodal<tm1.1Mku> PMID:11311163; Nodal<TgR(MPSVNeo)413.dRob>/Nodal<tm6Rob> PMID:15454269; Nodal<tm1.2Rob>/Nodal<tm3Rob> PMID:12231623
- nt (no turning deletion region): nt/nt PMID:9466889
- Pcsk6 (proprotein convertase subtilisin/kexin type 6): Pcsk6<tm1Rob>/Pcsk6<tm1Rob> PMID:10809672
- Polb (polymerase (DNA directed), beta): Polb<tm1a(KOMP)Wtsi>/Polb<tm1a(KOMP)Wtsi>
- Rfx3 (regulatory factor X, 3 (influences HLA class II expression)): Rfx3<tm1.1Wrth>/Rfx3<tm1.1Wrth> PMID:15121860; Rfx3<tm2.1Wrth>/Rfx3<tm2.1Wrth> PMID:15121860
- Rttn (rotatin): Rttn<Gt(pGT1.8geo)7Pgr>/Rttn<Gt(pGT1.8geo)7Pgr> PMID:11900971
- Sufu (SUFU negative regulator of hedgehog signaling): Sufu<tm1Aeb>/Sufu<tm1Aeb> PMID:16155214
- Tbx6 (T-box 6): Tbx6<tm1Pa>/Tbx6<tm2Pa> PMID:18575602
- Tctn3 (tectonic family member 3): Tctn3<tm2(Tctn1)Blnw>/Tctn3<tm2(Tctn1)Blnw> PMID:28800946; Tctn3<tm3(Tctn2)Blnw>/Tctn3<tm3(Tctn2)Blnw> PMID:28800946; Tctn3<tm1.2Blnw>/Tctn3<tm1.2Blnw> PMID:28800946
- Tmed2 (transmembrane p24 trafficking protein 2): Tmed2<99J>/Tmed2<99J> PMID:20178780
- Ttbk2 (tau tubulin kinase 2): Ttbk2<tm1Dral>/Ttbk2<tm1Dral> PMID:30532139; Ttbk2<bby>/Ttbk2<bby> PMID:23141541
- Wdr35 (WD repeat domain 35): Wdr35<yeti>/Wdr35<yeti> PMID:21473986
- Zic3 (zinc finger protein of the cerebellum 3): Zic3<tm1Bca>/Y PMID:23184148; Zic3<tm1Bca>/Zic3<tm1Bca> PMID:23184148; Zic3<Ka>/Y PMID:23471918
